# secondary active sulfate transmembrane transporter activity

Organism: Danio rerio
Source: Gene Ontology annotations
Aspect: molecular function
Evidence codes: IDA direct assay; IEA electronic annotation

Enables the secondary active transfer of sulfate from one side of a membrane to the other. Secondary active transport is the transfer of a solute across a membrane, up its concentration gradient. The transporter binds the solute and undergoes a series of conformational changes. Transport works equally well in either direction and is driven by a chemiosmotic source of energy. Secondary active transporters include symporters and antiporters.

Genes annotated directly (1):
- slc26a5 (solute carrier family 26 member 5): enables, IDA PMID:17442754; IEA

Genes annotated directly: enables, IEA (6):
slc26a1, slc26a2, slc26a4, slc26a6.1, slc26a6.2, slc26a6l2

Further genes annotated to more specific terms (1):
- slc13a1 (solute carrier family 13 member 1)

Identifier: GO:0008271
Synonyms: secondary active sulphate transmembrane transporter activity; sulphate porter activity
Parent terms: is a sulfate transmembrane transporter activity; is a secondary active transmembrane transporter activity
Child terms with annotated genes: sodium:sulfate symporter activity (1); sulfate:chloride antiporter activity (1)
